Pathway: Alfentanil Action Pathway
Species: Homo sapiens
Database: PathWhiz, Enrichment Map gene sets
Identifier: PW000419

Genes (30):
ADRA1A, ATP1A1, ATP1A2, ATP1A3, ATP1A4, ATP1B1, ATP1B2, ATP1B3, ATP1B4, CACNA1A, CACNA2D2, CACNB1, CHRNA4, CHRNB2, DRD1, FXYD2, GRIN1, GRIN2A, GRIN3A, HTR1A, KCND2, KCNIP2, OPRM1, PCSK2, POMC,
SCN10A, SCN1B, SLC6A2, SLC6A3, SLC6A4
